# Rab GDP-dissociation inhibitor activity

Organism: Drosophila melanogaster
Source: Gene Ontology annotations
Aspect: molecular function
Evidence codes: IBA biological aspect of ancestor; IEA electronic annotation

Prevents the dissociation of GDP from the small GTPase Rab, thereby preventing GTP from binding.

Genes annotated directly (1):
- Gdi (GDP dissociation inhibitor): enables, IEA; IBA

Identifier: GO:0005093
Parent terms: is a GDP-dissociation inhibitor activity
